Organism: Homo sapiens
Source: GenCC gene-disease validity submissions

Genes (1):
- BUB1B (BUB1 mitotic checkpoint serine/threonine kinase B): definitive (autosomal recessive, ClinGen) PMID:15475955 PMID:16411201; strong (autosomal recessive, Genomics England PanelApp); strong (autosomal recessive, Labcorp Genetics (formerly Invitae)) PMID:10429359 PMID:10877982; definitive (autosomal recessive, G2P) PMID:9916837 PMID:11169558; 1 more

Disease: mosaic variegated aneuploidy syndrome 1
Identifier: MONDO:0009759
